# eyelid

Organism: Mus musculus
Source: Alliance of Genome Resources curated wild-type expression
Aspect: anatomical structure

Genes expressed here (122):
- Grb7 (growth factor receptor bound protein 7): (TS23, RNA in situ) PMID:21267068
- Itga3 (integrin alpha 3): (TS23, immunohistochemistry) PMID:9858678; (TS22, immunohistochemistry) PMID:9858678; 1 more
- Pqbp1 (polyglutamine binding protein 1): (TS23, RNA in situ) PMID:16190883
- Phf6 (PHD finger protein 6): (TS23, RNA in situ) PMID:21267068
- Frem1 (Fras1 related extracellular matrix protein 1): (TS22, RNA in situ) PMID:17240369; (TS24, immunohistochemistry) PMID:17240369; 2 more
- Sox11 (SRY (sex determining region Y)-box 11): (TS22, RNA in situ) PMID:18403418
- Itga2 (integrin alpha 2): (TS22, immunohistochemistry) PMID:9858678; (TS23, immunohistochemistry) PMID:9858678; 1 more
- Ifitm1 (interferon induced transmembrane protein 1): (TS22, knock-in reporter) PMID:23115618
- Hdac2 (histone deacetylase 2): (TS21, RNA in situ) PMID:20979029
- Shh (sonic hedgehog signaling molecule): (TS23, RNA in situ) PMID:34353359; (TS22, RNA in situ) PMID:9858693
- Mir184 (microRNA 184): (TS28, RNA in situ) PMID:22367714
- Pam (peptidylglycine alpha-amidating monooxygenase): (TS23, RNA in situ) PMID:21267068
- Col1a1 (collagen, type I, alpha 1): (TS24, RNA in situ) PMID:8944545; (TS26, RNA in situ) PMID:8944545
- Emx2 (empty spiracles homeobox 2): (TS23, RNA in situ) PMID:21267068
- Krt14 (keratin 14): (TS22, immunohistochemistry) PMID:24055172
- Maob (monoamine oxidase B): (TS26, RNA in situ) PMID:12900932
- Col15a1 (collagen, type XV, alpha 1): (TS22, immunohistochemistry) PMID:14752666
- Krt10 (keratin 10): (TS22, immunohistochemistry) PMID:24055172
- Ackr1 (atypical chemokine receptor 1): (TS23, RNA in situ) PMID:21267068
- Itga6 (integrin alpha 6): (TS22, immunohistochemistry) PMID:9858678; (TS25, immunohistochemistry) PMID:9858678; 1 more
- Fat1 (FAT atypical cadherin 1): (TS24, RNA in situ) PMID:10741417; (TS23, RNA in situ) PMID:10741417
- Mapk1 (mitogen-activated protein kinase 1): (TS22, immunohistochemistry) PMID:22573616
- Dct (dopachrome tautomerase): (TS22, RNA in situ) PMID:7619726
- Spry1 (sprouty RTK signaling antagonist 1): (TS23, RNA in situ) PMID:24055172; (TS22, RNA in situ) PMID:24055172
- Gpr143 (G protein-coupled receptor 143): (TS24, RNA in situ) PMID:11095635
- Hsp90ab1 (heat shock protein 90 alpha (cytosolic), class B member 1): (TS24, RNA in situ) PMID:8974842; (TS21, RNA in situ) PMID:8974842; 1 more
- Col2a1 (collagen, type II, alpha 1): (TS22, RNA in situ) PMID:1879363
- Zfp219 (zinc finger protein 219): (TS23, RNA in situ) PMID:21267068
- Cyp26b1 (cytochrome P450, family 26, subfamily b, polypeptide 1): (TS22, RNA in situ) PMID:11744378
- Foxc1 (forkhead box C1): (TS22, RNA in situ) PMID:24055172
- Art1 (ADP-ribosyltransferase 1): (TS23, RNA in situ) PMID:21267068
- Osr2 (odd-skipped related 2): (TS27, RNA in situ) PMID:23872338
- Fn1 (fibronectin 1): (TS23, immunohistochemistry) PMID:9858678; (TS22, immunohistochemistry) PMID:9858678
- Foxc2 (forkhead box C2): (TS22, RNA in situ) PMID:24055172
- Hsp90aa1 (heat shock protein 90, alpha (cytosolic), class A member 1): (TS22, RNA in situ) PMID:8974842; (TS21, RNA in situ) PMID:8974842; 1 more
- Acta2 (actin alpha 2, smooth muscle, aorta): (TS23, immunohistochemistry) PMID:19515997
- Vangl2 (VANGL planar cell polarity 2): (TS23, immunohistochemistry) PMID:16962386
- Pitx3 (paired-like homeodomain transcription factor 3): (TS23, RNA in situ) PMID:9328475
- Lmo4 (LIM domain only 4): (TS26, RNA in situ) PMID:18619436
- Kat6b (K(lysine) acetyltransferase 6B): (TS23, RNA in situ) PMID:22077973
- Hspg2 (perlecan (heparan sulfate proteoglycan 2)): (TS25, immunohistochemistry) PMID:12242711
- Itgb1 (integrin beta 1 (fibronectin receptor beta)): (TS25, immunohistochemistry) PMID:9858678; (TS22, immunohistochemistry) PMID:9858678
- Fras1 (Fraser extracellular matrix complex subunit 1): (TS22, immunohistochemistry) PMID:17251066; (TS24, immunohistochemistry) PMID:17251066; 2 more
- Tead3 (TEA domain family member 3): (TS23, RNA in situ) PMID:9671946
- Adamts18 (ADAM metallopeptidase with thrombospondin type 1 motif 18): (TS19, RNA in situ) PMID:27638769; (TS20, RNA in situ) PMID:27638769
- Krt19 (keratin 19): (TS23, RNA in situ) PMID:21267068
- Mapk3 (mitogen-activated protein kinase 3): (TS22, immunohistochemistry) PMID:22573616
- Mapk8 (mitogen-activated protein kinase 8): (TS23, immunohistochemistry) PMID:18485343; (TS22, immunohistochemistry) PMID:22573616; 1 more
- Bcor (BCL6 interacting corepressor): (TS21, RNA in situ) PMID:17344103
- Tgfbr2 (transforming growth factor, beta receptor II): (TS21, RNA in situ) PMID:8541216
- Foxl2 (forkhead box L2): (TS21, RNA in situ) PMID:18675797; (TS22, RNA in situ) PMID:11175783
- Zeb1 (zinc finger E-box binding homeobox 1): (TS24, immunohistochemistry) PMID:18192284
- Adamtsl5 (ADAMTS-like 5): (TS24, immunohistochemistry) PMID:23010571; (TS24, RNA in situ) PMID:23010571
- Gjb2 (gap junction protein, beta 2): (TS23, RNA in situ) PMID:21267068
- Rdh10 (retinol dehydrogenase 10 (all-trans)): (TS22, RNA in situ) PMID:18399539
- Nbl1 (NBL1, DAN family BMP antagonist): (TS23, RNA in situ) PMID:21267068
- Slitrk6 (SLIT and NTRK-like family, member 6): (TS23, RNA in situ) PMID:14643680
- Tgfbi (transforming growth factor, beta induced): (TS22, RNA in situ) PMID:10913330
- Itga5 (integrin alpha 5 (fibronectin receptor alpha)): (TS25, immunohistochemistry) PMID:9858678; (TS22, immunohistochemistry) PMID:9858678; 1 more
- Ptch1 (patched 1): (TS22, RNA in situ) PMID:9858693; (TS23, RNA in situ) PMID:34353359
- Enpp2 (ectonucleotide pyrophosphatase/phosphodiesterase 2): (TS22, RNA in situ) PMID:10473125
- Lck (lck proto-oncogene, Src family tyrosine kinase): (TS22, immunohistochemistry)
- Ednra (endothelin receptor type A): (TS23, knock-in reporter) PMID:25772936
- Bmpr1a (bone morphogenetic protein receptor, type 1A): (TS21, RNA in situ) PMID:21185278
- Egr1 (early growth response 1): (TS25, immunohistochemistry) PMID:28778995; (TS23, immunohistochemistry) PMID:28778995
- Dcc (DCC netrin 1 receptor): (TS21, RNA in situ) PMID:10843775
- Ctbp2 (C-terminal binding protein 2): (TS23, RNA in situ) PMID:21267068
- Casp3 (caspase 3): (TS20, immunohistochemistry) PMID:24055172
- Pdgfc (platelet-derived growth factor, C polypeptide): (TS24, immunohistochemistry) PMID:11744381
- C2cd2 (C2 calcium-dependent domain containing 2): (TS22, RNA in situ) PMID:12466854
- Col6a1 (collagen, type VI, alpha 1): (TS25, immunohistochemistry) PMID:12242711
- Fgfr2 (fibroblast growth factor receptor 2): (TS24, RNA in situ) PMID:7655084
- Yes1 (YES proto-oncogene 1, Src family tyrosine kinase): (TS22, immunohistochemistry)
- Erbb2 (erb-b2 receptor tyrosine kinase 2): (TS23, RNA in situ) PMID:21267068
- Ppp1r13l (protein phosphatase 1, regulatory subunit 13 like): (TS27, immunohistochemistry) PMID:22928477
- Krt6a (keratin 6A): (TS23, RNA in situ) PMID:21267068
- Axin2 (axin 2): (TS22, RNA in situ) PMID:24055172
- Madcam1 (mucosal vascular addressin cell adhesion molecule 1): (TS21, immunohistochemistry) PMID:12230506
- Aimp1 (aminoacyl tRNA synthetase complex-interacting multifunctional protein 1): (TS19, RNA in situ) PMID:9770485
- Hspa8 (heat shock protein family A (Hsp70) member 8): (TS26, RNA in situ) PMID:8974842; (TS22, RNA in situ) PMID:8974842; 2 more
- Frem3 (Fras1 related extracellular matrix protein 3): (TS22, immunohistochemistry) PMID:17251066; (TS24, immunohistochemistry) PMID:17251066
- Rmdn3 (regulator of microtubule dynamics 3): (TS26, immunohistochemistry) PMID:18084773; (TS28, immunohistochemistry) PMID:18084773
- Lum (lumican): (TS22, RNA in situ) PMID:9606218
- Avil (advillin): (TS27, knock-in reporter) PMID:18160648
- Hck (Hck proto-oncogene, Src family tyrosine kinase): (TS25, immunohistochemistry)
- Hspd1 (heat shock protein 1 (chaperonin)): (TS21, RNA in situ) PMID:8974842; (TS24, RNA in situ) PMID:8974842; 1 more
- Ccn2 (cellular communication network factor 2): (TS24, immunohistochemistry) PMID:18481203
- Map3k1 (mitogen-activated protein kinase kinase kinase 1): (TS23, knock-in reporter) PMID:12941696
- Dkk1 (dickkopf WNT signaling pathway inhibitor 1): (TS21, RNA in situ) PMID:10495270; (TS23, RNA in situ) PMID:21267068
- Serpinb6b (serine (or cysteine) peptidase inhibitor, clade B, member 6b): (TS23, RNA in situ) PMID:21267068
- Egfr (epidermal growth factor receptor): (TS23, immunohistochemistry) PMID:18485343; (TS23, immunohistochemistry) PMID:18487371; 2 more
- Shox2 (SHOX homeobox 2): (TS24, RNA in situ) PMID:9466998
- Spred2 (sprouty-related EVH1 domain containing 2): (TS21, knock-in reporter) PMID:20882678
- Bmp4 (bone morphogenetic protein 4): (TS23, RNA in situ) PMID:21267068
- Loxl3 (lysyl oxidase-like 3): (TS26, immunohistochemistry) PMID:26307084
- Hhip (Hedgehog-interacting protein): (TS23, RNA in situ) PMID:34353359
- Sfn (stratifin): (TS22, immunohistochemistry) PMID:24055172
- Gli1 (GLI-Kruppel family member GLI1): (TS23, RNA in situ) PMID:34353359
- Hdac1 (histone deacetylase 1): (TS21, RNA in situ) PMID:20979029
- Slit2 (slit guidance ligand 2): (TS21, RNA in situ) PMID:10349621
- Flrt3 (fibronectin leucine rich transmembrane protein 3): (TS23, RNA in situ) PMID:21267068
- Jun (Jun proto-oncogene, AP-1 transcription factor subunit): (TS22, immunohistochemistry) PMID:22573616
- Mafb (MAF bZIP transcription factor B): (TS26, RNA in situ) PMID:15597194
- Barx2 (BarH-like homeobox 2): (TS22, RNA in situ) PMID:15728386
- Krt76 (keratin 76): (TS28, knock-in reporter) PMID:25340345
- Cyp1b1 (cytochrome P450, family 1, subfamily b, polypeptide 1): (TS23, immunohistochemistry) PMID:17325023
- Spry2 (sprouty RTK signaling antagonist 2): (TS23, RNA in situ) PMID:24055172; (TS22, RNA in situ) PMID:24055172
- Hdac3 (histone deacetylase 3): (TS21, RNA in situ) PMID:20979029
- Sdc1 (syndecan 1): (TS23, immunohistochemistry) PMID:2015796
- Ptch2 (patched 2): (TS22, RNA in situ) PMID:9858693; (TS23, RNA in situ) PMID:34353359
- Zfp503 (zinc finger protein 503): (TS21, RNA in situ) PMID:18351672; (TS23, RNA in situ) PMID:18351672
- Kyat1 (kynurenine aminotransferase 1): (TS23, RNA in situ) PMID:21267068
- Mmp17 (matrix metallopeptidase 17): (TS27, knock-in reporter) PMID:28926609; (TS22, knock-in reporter) PMID:28926609
- Ppp2r2b (protein phosphatase 2, regulatory subunit B, beta): (TS23, RNA in situ) PMID:21267068
- Sox12 (SRY (sex determining region Y)-box 12): (TS22, RNA in situ) PMID:18403418
- Grhl2 (grainyhead like transcription factor 2): (TS23, RNA in situ) PMID:21081122
- Frem2 (Fras1 related extracellular matrix protein 2): (TS24, immunohistochemistry) PMID:17251066; (TS22, immunohistochemistry) PMID:17251066
- Ccn5 (cellular communication network factor 5): (TS24, immunohistochemistry) PMID:18481203
- Spry4 (sprouty RTK signaling antagonist 4): (TS23, RNA in situ) PMID:24055172
- Tgfb1 (transforming growth factor, beta 1): (TS24, immunohistochemistry) PMID:7485998
- Epha7 (Eph receptor A7): (TS22, immunohistochemistry) PMID:10640695; (TS20, immunohistochemistry) PMID:10640695; 1 more
- Ripk4 (receptor-interacting serine-threonine kinase 4): (TS22, RNA in situ) PMID:12466854

Further genes annotated to more specific terms (75):
- Acta1 (actin alpha 1, skeletal muscle)
- Adam17 (a disintegrin and metallopeptidase domain 17)
- Adamts1 (ADAM metallopeptidase with thrombospondin type 1 motif 1)
- Adh1 (alcohol dehydrogenase 1 (class I))
- Amelx (amelogenin, X-linked)
- Arhgef25 (Rho guanine nucleotide exchange factor 25)
- Arid5b (AT-rich interaction domain 5B)
- Barx1 (BarH-like homeobox 1)
- Cdh1 (cadherin 1)
- Cdh3 (cadherin 3)
- Chat (choline O-acetyltransferase)
- Cryba1 (crystallin, beta A1)
- Cryba2 (crystallin, beta A2)
- Crygn (crystallin, gamma N)
- Ctnnb1 (catenin beta 1)
- Cxcl12 (C-X-C motif chemokine ligand 12)
- Cxcl14 (C-X-C motif chemokine ligand 14)
- Dkk2 (dickkopf WNT signaling pathway inhibitor 2)
- Dlg1 (discs large MAGUK scaffold protein 1)
- Efna1 (ephrin A1)
- F11r (F11 receptor)
- Fgf10 (fibroblast growth factor 10)
- Fgf7 (fibroblast growth factor 7)
- Fgfr1 (fibroblast growth factor receptor 1)
- Flg (filaggrin)
- Flrt2 (fibronectin leucine rich transmembrane protein 2)
- Fus (fused in sarcoma)
- Gli2 (GLI-Kruppel family member GLI2)
- Gli3 (GLI-Kruppel family member GLI3)
- Glis1 (GLIS family zinc finger 1)
- Grhl3 (grainyhead like transcription factor 3)
- Hic1 (hypermethylated in cancer 1)
- Kcnj14 (potassium inwardly-rectifying channel, subfamily J, member 14)
- Klf5 (Kruppel-like transcription factor 5)
- Krt17 (keratin 17)
- Krt5 (keratin 5)
- Krt71 (keratin 71)
- Lgr4 (leucine-rich repeat-containing G protein-coupled receptor 4)
- Loricrin (loricrin cornified envelope precursor protein)
- Lrrtm1 (leucine rich repeat transmembrane neuronal 1)
- Meis2 (Meis homeobox 2)
- Mir450b (microRNA 450b)
- Mki67 (antigen identified by monoclonal antibody Ki 67)
- Mybpc1 (myosin binding protein C, slow-type)
- Mylpf (myosin light chain, phosphorylatable, fast skeletal muscle)
- Notch1 (notch 1)
- Npnt (nephronectin)
- Nr3c1 (nuclear receptor subfamily 3, group C, member 1)
- Ofcc1 (orofacial cleft 1 candidate 1)
- Osr1 (odd-skipped related transcription factor 1)
- Pax6 (paired box 6)
- Pdgfa (platelet derived growth factor, alpha)
- Pdgfra (platelet derived growth factor receptor, alpha polypeptide)
- Penk (preproenkephalin)
- Pou3f3 (POU domain, class 3, transcription factor 3)
- Prrx2 (paired related homeobox 2)
- Ptk7 (PTK7 protein tyrosine kinase 7)
- Rock2 (Rho-associated coiled-coil containing protein kinase 2)
- Runx1 (runt related transcription factor 1)
- Runx2 (runt related transcription factor 2)
- Runx3 (runt related transcription factor 3)
- Scrib (scribbled planar cell polarity)
- Sfrp4 (secreted frizzled-related protein 4)
- Tbx18 (T-box18)
- Tbx2 (T-box 2)
- Tcf7 (transcription factor 7, T cell specific)
- Tcf7l2 (transcription factor 7 like 2, T cell specific, HMG box)
- Tfap2a (transcription factor AP-2, alpha)
- Tfap2b (transcription factor AP-2 beta)
- Tgfa (transforming growth factor alpha)
- Th (tyrosine hydroxylase)
- Tmem100 (transmembrane protein 100)
- Tmem26 (transmembrane protein 26)
- Tnni2 (troponin I, skeletal, fast 2)
- Tnnt3 (troponin T3, skeletal, fast)

Identifier: EMAPA:17829
Parent terms: is a eye surface region; part of eye
Child terms with annotated genes: lower eyelid (21); upper eyelid (23); eyelid epithelium (76); eyelid mesenchyme (41); eyelash (1); eyelid tarsus (9); canthus (1); eyelid skin (1); nictitating membrane (3)
